Organism: Homo sapiens
Source: Harmonizome dataset DisGeNET Gene-Disease Associations
Set type: disease
Association: gene-disease associations curated from genetic association studies
Measurement: genetic association by data aggregation from genome-wide association and other genetic association studies

Genes (13):
- ARR3 (arrestin 3)
- CASR (calcium sensing receptor)
- CD274 (CD274 molecule)
- CXADR (CXADR cell adhesion molecule)
- JAK2 (Janus kinase 2)
- NR1I3 (nuclear receptor subfamily 1 group I member 3)
- PDCD1 (programmed cell death 1)
- PRKAR1A (protein kinase cAMP-dependent type I regulatory subunit alpha)
- PTPN1 (protein tyrosine phosphatase non-receptor type 1)
- SMUG1 (single-strand-selective monofunctional uracil-DNA glycosylase 1)
- SPG7 (SPG7 matrix AAA peptidase subunit, paraplegin)
- TNFRSF8 (TNF receptor superfamily member 8)
- TRIM13 (tripartite motif containing 13)

Gene set: Refractory Childhood Hodgkin Lymphoma
Link: https://www.disgenet.org/browser/0/1/0/C3897729
